Organism: Homo sapiens
Source: Enrichr library Rummagene signatures
Set type: gene sets mined from supplementary tables of open-access papers
Resource: https://rummagene.com/

Labelled up (141):
- A1BG (alpha-1-B glycoprotein)
- ACTN1 (actinin alpha 1)
- ADTRP (androgen dependent TFPI regulating protein)
- AK5 (adenylate kinase 5)
- ANTKMT (adenine nucleotide translocase lysine methyltransferase)
- ANXA2R (annexin A2 receptor)
- APBA2 (amyloid beta precursor protein binding family A member 2)
- APBB1 (amyloid beta precursor protein binding family B member 1)
- ARMH1 (armadillo like helical domain containing 1)
- BCL2 (BCL2 apoptosis regulator)
- BEX3 (brain expressed X-linked 3)
- BOD1 (biorientation of chromosomes in cell division 1)
- BOD1L2 (biorientation of chromosomes in cell division 1 like 2)
- BTG1 (BTG anti-proliferation factor 1)
- CCR7 (C-C motif chemokine receptor 7)
- CD55 (CD55 molecule (Cromer blood group))
- CD79B (CD79b molecule)
- CD8B (CD8 subunit beta)
- CD8B2 (CD8B family member 2)
- CENPK (centromere protein K)
- CISH (cytokine inducible SH2 containing protein)
- CITED4 (Cbp/p300 interacting transactivator with ED-rich tail 4)
- CRYBG1 (crystallin beta-gamma domain containing 1)
- CTSG (cathepsin G)
- CYB561A3 (cytochrome b561 family member A3)
- CYB5A (cytochrome b5 type A)
- DACT1 (dishevelled binding antagonist of beta catenin 1)
- DDIT4 (DNA damage inducible transcript 4)
- DEFA5 (defensin alpha 5)
- DPH5 (diphthamide biosynthesis 5)
- DPP4 (dipeptidyl peptidase 4)
- DUSP1 (dual specificity phosphatase 1)
- EEF1B2 (eukaryotic translation elongation factor 1 beta 2)
- EIF4EBP3 (eukaryotic translation initiation factor 4E binding protein 3)
- ELANE (elastase, neutrophil expressed)
- FAM13A (family with sequence similarity 13 member A)
- FBXO32 (F-box protein 32)
- FKBP5 (FKBP prolyl isomerase 5)
- FOS (Fos proto-oncogene, AP-1 transcription factor subunit)
- GGPS1 (geranylgeranyl diphosphate synthase 1)
- GIMAP1 (GTPase, IMAP family member 1)
- GIMAP5 (GTPase, IMAP family member 5)
- GIMAP7 (GTPase, IMAP family member 7)
- GPR160 (G protein-coupled receptor 160)
- GPR171 (G protein-coupled receptor 171)
- HBA1 (hemoglobin subunit alpha 1)
- HBA2 (hemoglobin subunit alpha 2)
- HBB (hemoglobin subunit beta)
- HBD (hemoglobin subunit delta)
- HBE1 (hemoglobin subunit epsilon 1)
- HLA-DRA (major histocompatibility complex, class II, DR alpha)
- HSPB1 (heat shock protein family B (small) member 1)
- HVCN1 (hydrogen voltage gated channel 1)
- IFI27 (interferon alpha inducible protein 27)
- IFI27L1 (interferon alpha inducible protein 27 like 1)
- IFI27L2 (interferon alpha inducible protein 27 like 2)
- IFNGR2 (interferon gamma receptor 2)
- IL2RA (interleukin 2 receptor subunit alpha)
- IL4R (interleukin 4 receptor)
- IL6R (interleukin 6 receptor)
- IL6ST (interleukin 6 cytokine family signal transducer)
- IL7R (interleukin 7 receptor)
- IMPDH2 (inosine monophosphate dehydrogenase 2)
- IRF8 (interferon regulatory factor 8)
- ITGA6 (integrin subunit alpha 6)
- KLF9 (KLF transcription factor 9)
- LBH (LBH regulator of Wnt signaling pathway)
- LDLRAP1 (low density lipoprotein receptor adaptor protein 1)
- LEF1 (lymphoid enhancer binding factor 1)
- LINS1 (lines homolog 1)
- LPAR6 (lysophosphatidic acid receptor 6)
- LRRC75A (leucine rich repeat containing 75A)
- LYZ (lysozyme)
- MAN1C1 (mannosidase alpha class 1C member 1)
- MID1IP1 (MID1 interacting protein 1)
- MPO (myeloperoxidase)
- MYB (MYB proto-oncogene, transcription factor)
- NDFIP1 (Nedd4 family interacting protein 1)
- NME4 (NME/NM23 nucleoside diphosphate kinase 4)
- NPDC1 (neural proliferation, differentiation and control 1)
- NUDT2 (nudix hydrolase 2)
- OXNAD1 (oxidoreductase NAD binding domain containing 1)
- PDE4B (phosphodiesterase 4B)
- PIK3IP1 (phosphoinositide-3-kinase interacting protein 1)
- PIM1 (Pim-1 proto-oncogene, serine/threonine kinase)
- PPIL3 (peptidylprolyl isomerase like 3)
- PRTN3 (proteinase 3)
- PTGER2 (prostaglandin E receptor 2)
- PYCR2 (pyrroline-5-carboxylate reductase 2)
- RGCC (regulator of cell cycle)
- RHOH (ras homolog family member H)
- RPL10A (ribosomal protein L10a)
- RPL12 (ribosomal protein L12)
- RPL18 (ribosomal protein L18)
- RPL23 (ribosomal protein L23)
- RPL31 (ribosomal protein L31)
- RPL7 (ribosomal protein L7)
- RPS10 (ribosomal protein S10)
- RPS14 (ribosomal protein S14)
- RPS17 (ribosomal protein S17)
- RPS21 (ribosomal protein S21)
- RPS24 (ribosomal protein S24)
- RPS28 (ribosomal protein S28)
- RPS5 (ribosomal protein S5)
- RPS8 (ribosomal protein S8)
- S100A8 (S100 calcium binding protein A8)
- S100A9 (S100 calcium binding protein A9)
- SATB1 (SATB homeobox 1)
- SELENOH (selenoprotein H)
- SESN1 (sestrin 1)
- SESN3 (sestrin 3)
- SH3YL1 (SH3 and SYLF domain containing 1)
- SLC25A37 (solute carrier family 25 member 37)
- SLC40A1 (solute carrier family 40 member 1)
- SLC50A1 (solute carrier family 50 member 1)
- SOCS1 (suppressor of cytokine signaling 1)
- SOCS2 (suppressor of cytokine signaling 2)
- SPINT2 (serine peptidase inhibitor, Kunitz type 2)
- SRGN (serglycin)
- SRSF5 (serine and arginine rich splicing factor 5)
- STMN3 (stathmin 3)
- STRADB (STE20 related adaptor beta)
- TAGAP (T cell activation RhoGTPase activating protein)
- TCEA3 (transcription elongation factor A3)
- TCL1A (TCL1 family AKT coactivator A)
- TMEM35B (transmembrane protein 35B)
- TMEM63A (transmembrane protein 63A)
- TNFSF8 (TNF superfamily member 8)
- TOB1 (transducer of ERBB2, 1)
- TOP1MT (DNA topoisomerase I mitochondrial)
- TRAT1 (T cell receptor associated transmembrane adaptor 1)
- TSPAN3 (tetraspanin 3)
- TSTD1 (thiosulfate sulfurtransferase like domain containing 1)
- TXK (TXK tyrosine kinase)
- TZMP1 (transition zone microprotein 1)
- UBQLN2 (ubiquilin 2)
- UGCG (UDP-glucose ceramide glucosyltransferase)
- YBEY (ybeY metalloendoribonuclease)
- YBX3 (Y-box binding protein 3)
- ZNF585A (zinc finger protein 585A)
- ZNF585B (zinc finger protein 585B)

Gene list: PMC4636226-pone.0141171.s004.xls-Genes UP mRNA-Unnamed 13
Study: PMC4636226
